GO term: paraxial mesoderm morphogenesis
Species: Mus musculus
Database: Gene Ontology annotations
Description: The process in which the anatomical structures of the paraxial mesoderm are generated and organized.
Identifier: GO:0048340
Parent terms: is a mesoderm morphogenesis; is a mesenchyme morphogenesis; part of paraxial mesoderm development
Child terms with annotated genes: paraxial mesoderm formation (9); paraxial mesoderm structural organization (1)
Aspect: biological process
Evidence codes: IMP mutant phenotype

Genes annotated directly (3):
- Nckap1 (NCK-associated protein 1): acts upstream of or within, IMP PMID:16831833
- Smad2 (SMAD family member 2): acts upstream of or within, IMP PMID:15084457
- Smad3 (SMAD family member 3): acts upstream of or within, IMP PMID:15084457

Further genes annotated to more specific terms (10):
- Bmpr1a (bone morphogenetic protein receptor, type 1A)
- Exoc4 (exocyst complex component 4)
- Foxc1 (forkhead box C1)
- Foxc2 (forkhead box C2)
- Hnf1a (HNF1 homeobox A)
- Htt (huntingtin)
- Lef1 (lymphoid enhancer binding factor 1)
- Wnt11 (WNT family member 11)
- Wnt3a (WNT family member 3A)
- Wnt5a (WNT family member 5A)
